PD085353
Homo sapiens, Probes & Drugs

Targets (5):
- AURKB (aurora kinase B): biochemical pActivity 6.63
- KDR (kinase insert domain receptor): biochemical pActivity 7.66
- MET (MET proto-oncogene, receptor tyrosine kinase): biochemical pActivity 5.17
- AURKA (aurora kinase A): biochemical pActivity 5.08
- TEK (TEK receptor tyrosine kinase): biochemical pActivity 5.08
